# positive regulation of cytosolic calcium ion concentration

Organism: Xenopus laevis
Source: Gene Ontology annotations
Aspect: biological process
Evidence codes: IDA direct assay; IEA electronic annotation

Any process that increases the concentration of calcium ions in the cytosol.

Genes annotated directly (3):
- galr1.S (galanin receptor 1 S homeolog): acts upstream of or within, IEA
- cxcl12.L (C-X-C motif chemokine ligand 12 L homeolog): acts upstream of or within, IDA PMID:11859124
- galr1.L (galanin receptor 1 L homeolog): acts upstream of or within, IEA

Identifier: GO:0007204
Synonyms: cytosolic calcium ion concentration elevation; elevation of calcium ion concentration in cytosol; elevation of cytosolic calcium ion concentration
Parent terms: is a regulation of biological quality
